Disease: congenital disorder of glycosylation Iq
Species: Rattus norvegicus
Database: Alliance of Genome Resources disease annotations
Description: A congenital disorder of glycosylation I that is characterized by a highly variable phenotype typically presenting with severe visual impairment, variable ocular anomalies (such as optic nerve hypoplasia/atrophy, iris and optic nerve coloboma, congenital cataract, glaucoma), intellectual disability, cerebellar abnormalities, nystagmus, hypotonia, ataxia, and/or ichthyosiform skin lesions and has material basis in homozygous or compound heterozygous mutation in the SRD5A3 gene on chromosome 4q12.
Identifier: DOID:0080568
Synonyms: CDG1Q; CDG Iq; CDGIq; COLOBOMA, OCULAR, WITH ICHTHYOSIS, BRAIN MALFORMATIONS, AND ENDOCRINE ABNORMALITIES; congenital disorder of glycosylation 1q; Congenital Disorder of Glycosylation Type 1Q
Parent terms: is a congenital disorder of glycosylation type I; is a autosomal recessive disease
Evidence codes: IEA electronic annotation

Associated genes (1):
- Srd5a3 (steroid 5 alpha-reductase 3): implicated via orthology, IEA based on SRD5A3 (Hsa)
